Phenotype: mesenchymal cell
Species: Danio rerio
Database: ZFIN single-gene phenotypes, by affected structure or process
Description: A cell that normally gives rise to other cells that are organized as three-dimensional masses, rather than sheets.
Identifier: ZFA:0009081
Synonyms: mesenchymal cells
Parent terms: is a anatomical entity; is a cell
Aspect: zebrafish anatomy

Genes whose perturbation gives this phenotype (2):
- bmp5 (bone morphogenetic protein 5): (decreased amount) TU + MO2-bmp5 ZDB-PUB-161030-13
- cpamd8 (C3 and PZP like alpha-2-macroglobulin domain containing 8): (decreased amount) WT + CRISPR2-cpamd8 + CRISPR3-cpamd8 ZDB-PUB-200422-75; (decreased amount) WT + CRISPR4-cpamd8 + CRISPR5-cpamd8 ZDB-PUB-200422-75
